GO term: peptidylglycine monooxygenase activity
Species: Caenorhabditis elegans
Database: Gene Ontology annotations
Description: Catalysis of the reaction: peptidyl-glycine + ascorbate + O2 = peptidyl(2-hydroxyglycine) + dehydroascorbate + H2O.
Identifier: GO:0004504
Synonyms: peptidylglycine 2-hydroxylase activity
Parent terms: is a oxidoreductase activity, acting on paired donors, with incorporation or reduction of molecular oxygen, reduced ascorbate as one donor, and incorporation of one atom of oxygen
Aspect: molecular function
Evidence codes: IEA electronic annotation; ISS sequence or structural similarity

Genes annotated directly (2):
- pamn-1 (putative peptidylglycine alpha-hydroxylating monooxygenase): enables, IEA
- pghm-1 (putative peptidylglycine alpha-hydroxylating monooxygenase 1): enables, IEA; ISS
